Organism: Gallus gallus
Source: Gene Ontology annotations
Aspect: biological process
Evidence codes: IEA electronic annotation

Genes annotated directly (1):
- ASCL2 (achaete-scute family bHLH transcription factor 2): involved in, IEA

GO term: negative regulation of T-helper 1 cell differentiation
Any process that stops, prevents, or reduces the frequency, rate or extent of T-helper 1 cell differentiation.
Identifier: GO:0045626
Synonyms: down regulation of T-helper 1 cell differentiation; down-regulation of T-helper 1 cell differentiation; downregulation of T-helper 1 cell differentiation
Parent terms: is a negative regulation of immune effector process; is a negative regulation of T-helper 1 type immune response; is a negative regulation of T-helper cell differentiation; is a regulation of T-helper 1 cell differentiation
Regulates: negatively regulates T-helper 1 cell differentiation
